Organism: Homo sapiens
Source: KEA3, BioGRID 2021 library
Content: binding partners from BioGRID

Interacting proteins (45):
- FLNA (filamin A)
- RPL22L1 (ribosomal protein L22 like 1)
- BLMH (bleomycin hydrolase)
- EXOC1 (exocyst complex component 1)
- MAPRE1 (microtubule associated protein RP/EB family member 1)
- LIMS1 (LIM zinc finger domain containing 1)
- PRDM16 (PR/SET domain 16)
- PTPRD (protein tyrosine phosphatase receptor type D)
- PPM1F (protein phosphatase, Mg2+/Mn2+ dependent 1F)
- PTPRF (protein tyrosine phosphatase receptor type F)
- ITSN2 (intersectin 2)
- TRIM25 (tripartite motif containing 25)
- CDC37 (cell division cycle 37, HSP90 cochaperone)
- ZNF232 (zinc finger protein 232)
- HDAC2 (histone deacetylase 2)
- MYC (MYC proto-oncogene, bHLH transcription factor)
- SSU72 (SSU72 homolog, RNA polymerase II CTD phosphatase)
- ARHGEF7 (Rho guanine nucleotide exchange factor 7)
- LRRC31 (leucine rich repeat containing 31)
- DISC1 (DISC1 scaffold protein)
- UGGT1 (UDP-glucose glycoprotein glucosyltransferase 1)
- RHOG (ras homolog family member G)
- ESR2 (estrogen receptor 2)
- NAV1 (neuron navigator 1)
- CDC5L (cell division cycle 5 like)
- BIRC3 (baculoviral IAP repeat containing 3)
- ZSCAN26 (zinc finger and SCAN domain containing 26)
- BCAS2 (BCAS2 pre-mRNA processing factor)
- RPE (ribulose-5-phosphate-3-epimerase)
- DAB2 (DAB adaptor protein 2)
- RAC1 (Rac family small GTPase 1)
- RHOA (ras homolog family member A)
- TNIP2 (TNFAIP3 interacting protein 2)
- ZNF785 (zinc finger protein 785)
- NAV3 (neuron navigator 3)
- NAV2 (neuron navigator 2)
- CPAP (centrosome assembly and centriole elongation protein)
- CFAP45 (cilia and flagella associated protein 45)
- HNRNPL (heterogeneous nuclear ribonucleoprotein L)
- CDC42 (cell division cycle 42)
- PTPRS (protein tyrosine phosphatase receptor type S)
- NIN (ninein)
- VIRMA (vir like m6A methyltransferase associated)
- NEK4 (NIMA related kinase 4)
- NTRK1 (neurotrophic receptor tyrosine kinase 1)

Kinase: TRIO (trio Rho guanine nucleotide exchange factor)
